# immunoglobulin light chain amyloidosis

Organism: Danio rerio
Source: Alliance of Genome Resources disease annotations
Evidence codes: IEA electronic annotation

An amyloidosis that is characterized by misfolded and aggregated amyloidogenic immunoglobulin light chains produced by marrow clonal plasma cells.

Associated genes (2):
- mmp2 (matrix metallopeptidase 2): marker via orthology, IEA based on MMP2 (Hsa)
- mmp30 (matrix metallopeptidase 30): marker via orthology, IEA based on MMP3 (Hsa)

Identifier: DOID:0080933
Synonyms: AL amyloidosis; light chain amyloidosis; Primary AL amyloidosis; primary amyloid; Primary Amyloidosis; Primary systemic AL amyloidosis
Parent terms: is a heart disease; is a liver disease; is a kidney disease; is a inherited metabolic disorder; is a amyloidoma; is a amyloidosis
